Set: Harding ataxia
Species: Homo sapiens
Database: Enrichr library Rare Diseases AutoRIF ARCHS4 Predictions
Set type: genes associated with a disease
Resource: https://amp.pharm.mssm.edu/geneshot/

Genes (200):
SAMD9, ATXN2L, SF3B3, NCAPD2, ZNF592, EIF4G1, LYST, SART1, HDAC1, AC013264.1, POLE, MOGS, RPS6KA3, PIEZO1, DHX38, YOD1, SMG5, EPB41, RP11-488L18.4, DIAPH1, AXIN1, ALYREF, CAD, LNPEP, MTA2,
POM121, DDX60L, ADAR, DOCK10, KDM5C, RFWD3, TLR1, BAZ1A, HNRNPL, MYCBP2, OGT, RBM15, SP1, ANAPC1, SMARCD2, HTT, LCP1, SMCR8, RNF213, ADCY7, DDX11, CLASRP, UBP1, SUPT6H, NIN,
PPAN-P2RY11, STK4, ATXN1L, NUP98, PRRC2A, NCKAP1L, RBM33, VPS13C, LMNB1, SMCHD1, EIF4B, RREB1, CMTR1, CLUH, ILF3, TRIM25, DENND3, GSPT1, PPP6R1, INSYN2B, MYBBP1A, MBNL3, PBX2, SEPTIN9, U2AF2,
TATDN2, CR1, PRPF19, PARP14, HIRA, IPO4, BAZ2A, RAVER1, GVINP1, ANAPC2, UGGT1, GATAD2A, PARP4, GCN1, BTAF1, MCL1, USP36, SP3, NCAPD3, SF3B1, DOT1L, NOP14, USP19, NUP188, NDOR1,
USP15, KDM2A, SPG11, XAB2, SRRM2, BLTP2, EIF3B, ELF4, ITPR2, RNF169, WDR26, SMG1, RESF1, IGF2R, ATP11B, CCDC88C, TRRAP, NPLOC4, SF1, NUP153, RELT, GOLGA5P1, BRD2, KHNYN, CTB-133G6.1,
NUP210, ACIN1, HNRNPU, KDM7A, HNRNPUL1, MYO9B, SLC7A6, PTBP1, AHCTF1, SORL1, PRPF8, MCM3AP, HUWE1, KHSRP, TRAPPC10, IRAK1, CPSF7, DNM2, MAZ, DUS1L, LRPPRC, PCNX1, TLN1, SRSF2, DOCK2,
DOCK8, DCAF12, CHERP, DHX37, NSUN2, TRANK1, PCNX3, MAP3K1, NLRC5, TEP1, CNOT1, QSOX2, NOC2L, PTPRC, PTPRJ, TASOR2, UPF1, TRIP12, UTRN, USP24, E2F1, TGOLN2, SKIC2, HCFC1, ZNF598,
MCM2, MARCHF8, IKZF1, DOCK11, RPTOR, ABCC1, INCENP, ANKRD44, SNRNP200, GAK, SRCAP, RTEL1, AK2, MBNL1, BIRC6, SCAF4, UBR4, PES1, POM121C, SEC16A, AKAP13, DIDO1, NOP9, SETD1A, SSH2
